Organism: Drosophila melanogaster
Source: Gene Ontology annotations
Aspect: biological process
Evidence codes: IBA biological aspect of ancestor; IDA direct assay; IEA electronic annotation; ISS sequence or structural similarity

Genes annotated directly (40):
- GstE12: involved in, IDA PMID:22082028; IBA
- GstD1: involved in, IDA PMID:22082028; IBA
- CG2540 (uncharacterized protein): involved in, IEA
- GstD3: involved in, IBA
- GstE3: involved in, IDA PMID:22082028; IBA
- GstD4: involved in, IDA PMID:22082028; IBA
- GstE9: involved in, IDA PMID:22082028; IBA
- GstT1: involved in, IDA PMID:22082028; IBA
- GstE11: involved in, IDA PMID:22082028; IBA
- GstE4: involved in, IDA PMID:22082028; IBA
- GstE6: involved in, IDA PMID:22082028; IBA
- GstD7: involved in, IDA PMID:22082028; IBA
- CG30022 (uncharacterized protein): involved in, IEA; ISS; IBA
- GstE1: involved in, IDA PMID:22082028; IBA
- GstE10: involved in, IDA PMID:22082028; IBA
- GstT3: involved in, IDA PMID:22082028; IBA
- GstE5: involved in, IDA PMID:22082028; IBA
- CG10365 (uncharacterized protein): involved in, IEA
- GstD8: involved in, IDA PMID:22082028; IBA
- gfzf (GST-containing FLYWCH zinc-finger protein): involved in, IBA
- GstD11: involved in, IDA PMID:22082028; IBA
- GstD5: involved in, IDA PMID:22082028; IBA
- se (sepia): involved in, IDA PMID:22082028; IBA
- GstO1: involved in, IDA PMID:22082028; IBA
- GstD10: involved in, IDA PMID:22082028; IBA
- GstT2: involved in, IDA PMID:22082028; IBA
- GstZ1: involved in, IDA PMID:22082028; IBA; IEA
- CG33178 (uncharacterized protein): involved in, ISS
- GstD6: involved in, IDA PMID:22082028; IBA
- GstD2: involved in, IDA PMID:22082028; IBA
- GstD9: involved in, IDA PMID:22082028; IBA
- GstO2: involved in, IDA PMID:22082028; IBA
- GstZ2: involved in, IDA PMID:22082028; IBA; IEA
- GstE8: involved in, ISS; IBA
- GstE13: involved in, IDA PMID:22082028; IBA
- GstO3: involved in, IDA PMID:22082028; IBA
- GstE7: involved in, IDA PMID:22082028; IBA
- GstE14: involved in, IDA PMID:22082028; IDA PMID:32241910; IBA
- GstE2: involved in, IDA PMID:22082028; IBA
- GstS1: involved in, IDA PMID:22082028; IBA

Further genes annotated to more specific terms (10):
- CG17636 (uncharacterized protein)
- CG4829 (uncharacterized protein)
- Ggt-1 (gamma-glutamyl transpeptidase)
- Gclm (Glutamate-cysteine ligase modifier subunit)
- CG1492 (uncharacterized protein)
- CG4752 (uncharacterized protein)
- Gss2
- Gss1
- Cndp2 (Cytosolic non-specific dipeptidase 2)
- Gclc (Glutamate-cysteine ligase catalytic subunit)

GO term: glutathione metabolic process
The chemical reactions and pathways involving glutathione, the tripeptide glutamylcysteinylglycine, which acts as a coenzyme for some enzymes and as an antioxidant in the protection of sulfhydryl groups in enzymes and other proteins; it has a specific role in the reduction of hydrogen peroxide (H2O2) and oxidized ascorbate, and it participates in the gamma-glutamyl cycle.
Identifier: GO:0006749
Synonyms: glutathione metabolism
Parent terms: is a modified amino acid metabolic process; is a sulfur compound metabolic process
Child terms with annotated genes: glutathione biosynthetic process (4); glutathione catabolic process (8)
